tuberculous
Homo sapiens, Harmonizome dataset GeneRIF Biological Term Annotations

Set type: biological term
Association: gene-biological term associations from literature-supported statements describing functions of genes
Measurement: association by literature curation

Genes (23):
ACE ACE2 ADA ALOX5 CCL22 CXCL12 CXCR4 FASLG ICAM1 IFNG IL12B IL16 IL1B IL2 IL4 IL6 MIF MMP9 NOTCH1 SLC11A1 TLR2 TNF VEGFA
